microRNA set: lysosomal transport (GO:0007041)
Species: Mus musculus
Database: miEAA, GO Annotations indirect mature

microRNAs (12):
mmu-miR-541-5p mmu-miR-124-3p mmu-miR-149-5p mmu-miR-9-5p mmu-miR-324-3p mmu-miR-24-3p mmu-miR-7b-5p mmu-miR-181a-5p mmu-miR-15a-5p mmu-miR-17-5p mmu-miR-362-5p mmu-miR-340-5p
